# purine nucleotide biosynthetic process

Organism: Danio rerio
Source: Gene Ontology annotations
Aspect: biological process
Evidence codes: IBA biological aspect of ancestor; IEA electronic annotation

The chemical reactions and pathways resulting in the formation of a purine nucleotide, a compound consisting of nucleoside (a purine base linked to a deoxyribose or ribose sugar) esterified with a phosphate group at either the 3' or 5'-hydroxyl group of the sugar.

Genes annotated directly (1):
- pfas (phosphoribosylformylglycinamidine synthase): involved in, IBA

Genes annotated directly: involved in, IEA (8):
adss1, paics, adss2, adss2l, impdh1b, impdh2, gmps, impdh1a

Further genes annotated to more specific terms (75):
si:ch211-140m22.7 adcy9a guk1a pnp6 adcy6b si:dkey-37g12.1 nme5 si:cabz01112025.1 si:dkey-261j15.2 adcy7 gucy2ca nppc nppb aspdh adcy3b si:dkey-21c1.4 adcy2b adcy2a gucy1b2 si:ch211-132f19.7 adcy3a ccdc18 gucy2d nme3 dguok
adcy5 nme9 ak1 npr2 nme4 atp5f1c kmo afmid gucy2cb kynu npr1a adcy1b mrpl24 gucy2g nampt3.2 gc2 ampd2b nampt4.1 npr1b ak2 nmnat3 si:dkey-22n8.3 nmnat1 nme2b.1 tk2
ampd2a naprt prtfdc1a atp5f1e nme6 adcy6a nadk2 atp5mf papss2b nampt3.1 nme2a nmnat2 nampt2 ak3 nampt1 si:dkey-206f10.1 adsl haao nppa gucy2f gucy1a2 ampd3a mt-atp8 nme7 dck

Identifier: GO:0006164
Synonyms: purine nucleotide anabolism; purine nucleotide biosynthesis; purine nucleotide formation; purine nucleotide synthesis
Parent terms: is a purine nucleotide metabolic process; is a nucleotide biosynthetic process; is a purine-containing compound biosynthetic process
Child terms with annotated genes: NADP+ biosynthetic process (1); purine ribonucleotide biosynthetic process (65); purine deoxyribonucleotide biosynthetic process (3); NAD+ biosynthetic process (15); purine nucleotide salvage (9)
